# mediator complex

Organism: Candida albicans SC5314
Source: Gene Ontology annotations
Aspect: cellular component
Evidence codes: IBA biological aspect of ancestor; IEA electronic annotation

A protein complex that interacts with the carboxy-terminal domain of the largest subunit of RNA polymerase II and plays an active role in transducing the signal from a transcription factor to the transcriptional machinery. The mediator complex is required for activation of transcription of most protein-coding genes, but can also act as a transcriptional corepressor. The Saccharomyces complex contains several identifiable subcomplexes: a head domain comprising Srb2, -4, and -5, Med6, -8, and -11, and Rox3 proteins; a middle domain comprising Med1, -4, and -7, Nut1 and -2, Cse2, Rgr1, Soh1, and Srb7 proteins; a tail consisting of Gal11p, Med2p, Pgd1p, and Sin4p; and a regulatory subcomplex comprising Ssn2, -3, and -8, and Srb8 proteins. Metazoan mediator complexes have similar modular structures and include homologs of yeast Srb and Med proteins.

Genes annotated directly: part of, IEA; IBA (10):
- CAALFM_C306350WA (mediator complex subunit)
- MED18 (Med18p)
- MED14 (Med14p)
- MED7 (mediator complex subunit)
- MED19 (Med19p)
- SOH1 (Soh1p)
- MED17 (Med17p)
- CAALFM_C306170CA (uncharacterized protein)
- MED8 (Med8p)
- MED20 (Med20p)

Genes annotated directly: part of, IEA (7):
- MED4 (Med4p)
- MED1 (Med1p)
- MED15 (Med15p)
- MED11 (Med11p)
- MED9 (Med9p)
- MED10 (mediator complex subunit)
- MED22 (Med22p)

Genes annotated directly: part of, IBA (7):
- SRB9 (Srb9p)
- MED5 (Med5p)
- MED21 (Med21p)
- SSN8 (cyclin-dependent protein serine/threonine kinase regulator)
- SRB8 (Srb8p)
- SSN3 (cyclin-dependent serine/threonine protein kinase)
- MED16 (Med16p)

Identifier: GO:0016592
Synonyms: L mediator complex; Srb-mediator complex
Parent terms: is a nuclear protein-containing complex
